microRNA set: TXNDC15
Species: Homo sapiens
Database: miEAA, NPInter mature

microRNAs (26):
- hsa-miR-101-3p
- hsa-miR-106a-3p
- hsa-miR-106b-3p
- hsa-miR-1285-3p
- hsa-miR-1303
- hsa-miR-193b-3p
- hsa-miR-202-3p
- hsa-miR-20b-3p
- hsa-miR-219a-1-3p
- hsa-miR-30b-3p
- hsa-miR-3121-3p
- hsa-miR-3128
- hsa-miR-3184-3p
- hsa-miR-423-5p
- hsa-miR-4284
- hsa-miR-4291
- hsa-miR-455-3p
- hsa-miR-490-3p
- hsa-miR-500b-5p
- hsa-miR-502-3p
- hsa-miR-517-5p
- hsa-miR-519d-3p
- hsa-miR-526b-3p
- hsa-miR-596
- hsa-miR-612
- hsa-miR-93-3p
